DRM complex
Xenopus laevis, Gene Ontology annotations

A transcriptional repressor complex that contains the lin-9, lin-35, lin-37, lin-52, lin-53, lin-5is involved in 4-, dpl-1 and efl-1 proteins, and is involved in cell fate specification.

Identifier: GO:0070176
Synonyms: DP/Rb/MuvB
Parent terms: is a RNA polymerase II transcription repressor complex
Aspect: cellular component
Evidence codes: IEA electronic annotation

Genes annotated directly (2):
- lin52.L (lin-52 DREAM MuvB core complex component L homeolog): part of, IEA
- lin52.S (lin-52 DREAM MuvB core complex component S homeolog): part of, IEA
